Disease: cryohydrocytosis
Species: Homo sapiens
Database: GenCC gene-disease validity submissions
Identifier: MONDO:0008494

Genes (1):
- SLC4A1 (solute carrier family 4 member 1 (Diego blood group)): limited (unknown, Labcorp Genetics (formerly Invitae)) PMID:19644137 PMID:21209359; supportive (autosomal dominant, Orphanet) PMID:16227998; strong (autosomal dominant, PanelApp Australia) PMID:7949112 PMID:8640229
